Organism: Canis lupus familiaris
Source: Gene Ontology annotations
Aspect: biological process
Evidence codes: IBA biological aspect of ancestor; IEA electronic annotation

Genes annotated directly (3):
- ATP6AP1 (ATPase H+ transporting accessory protein 1): involved in, IBA
- ATP6AP1L (ATPase H+ transporting accessory protein 1 like): involved in, IBA
- GPR39 (G protein-coupled receptor 39): involved in, IBA

Genes annotated directly: involved in, IBA; IEA (17):
ADCY10, SLC4A3, SLC4A4, SLC4A7, SLC4A8, SLC4A9, SLC9A1, SLC9A2, SLC9A3, SLC9A4, SLC9A5, SLC9A6, SLC9A7, SLC9A8, SLC9A9, SLC9C1, SLC9C2

Genes annotated directly: involved in, IEA (11):
CA2, CA7, CELSR3, CLN3, HVCN1, LACC1, SLC4A1, SLC4A10, SLC4A2, SLC4A5, TM9SF4

Further genes annotated to more specific terms (31):
ATP6V1B1 ATP6V1H DMXL2 VMA12 CLN6 ATP6V0D1 LAMP1 CLN5 ATP6V1D SLC45A2 VMA21 RAB7A CFTR SLC7A11 PPT1 RAB20 SNAPIN TPCN2 ATP6V0A4 ATP6V1B2 ATP6V0A2 RAB39A ATP6V0A1 DMXL1 UBE3A
ATP6V0D2 TCIRG1 ATP6AP2 GPR89A VMA22 TMEM87A

GO term: regulation of intracellular pH
Any process that modulates the internal pH of a cell, corresponding to a change in hydrogen ion concentration.
Identifier: GO:0051453
Synonyms: cell pH regulation; cellular hydrogen ion homeostasis; cellular pH regulation; pH regulation in cell; proton homeostasis; regulation of cell pH
Parent terms: is a regulation of pH; is a intracellular monoatomic cation homeostasis; is a regulation of biological quality
Child terms with annotated genes: intracellular pH reduction (31); intracellular pH elevation (4)
